microRNA set: notochord development (GO:0030903)
Species: Rattus norvegicus
Database: miEAA, GO Annotations indirect mature

microRNAs (2):
rno-miR-101a-3p, rno-miR-29b-3p
